positive regulation of interleukin-1 beta production
Xenopus laevis, Gene Ontology annotations

Any process that activates or increases the frequency, rate, or extent of interleukin-1 beta production.

Identifier: GO:0032731
Synonyms: positive regulation of IL-1 beta production; up regulation of interleukin-1 beta production; up-regulation of interleukin-1 beta production; upregulation of interleukin-1 beta production
Parent terms: is a regulation of interleukin-1 beta production; is a positive regulation of interleukin-1 production
Regulates: positively regulates interleukin-1 beta production
Aspect: biological process
Evidence codes: IEA electronic annotation; ISS sequence or structural similarity

Genes annotated directly (3):
- casp1.L (caspase 1 L homeolog): acts upstream of or within, ISS
- casp1.S (caspase 1 S homeolog): acts upstream of or within, ISS
- p2rx7.L (purinergic receptor P2X, ligand gated ion channel, 7 L homeolog): acts upstream of or within, IEA
